Organism: Homo sapiens
Source: miEAA, NPInter precursor

microRNAs (5):
- hsa-mir-194-2
- hsa-mir-30c-1
- hsa-mir-320a
- hsa-mir-411
- hsa-mir-6807

microRNA set: FAM208B
